Transcription factor: Rtf1 (RTF1, Paf1/RNA polymerase II complex component)
Species: Mus musculus
Database: TransmiR v3, ChIP-seq

Level 1: binding at a predicted promoter (1):
mmu-mir-6236
